organic substance biosynthetic process (part 1 of 2)
Homo sapiens, Harmonizome dataset GO Biological Process Annotations 2015

The chemical reactions and pathways resulting in the formation of an organic substance, any molecular entity containing carbon. (Gene Ontology, GO_1901576)

Link: http://amigo.geneontology.org/amigo/term/GO:1901576
Set type: biological process

Genes (3989):
NKX2-6, SLC25A33, ZNF705G, ZNF658, GAPDHS, GNPNAT1, ZNF774, GAMT, TRNAU1AP, RPS15, MRPL41, SCAF1, GGT7, GFI1, NADK, PRIM1, RARA, BHMT2, ZNF521, SPTLC2, POLR3F, PNPLA3, MED25, ZNF594, ZNF692,
EIF5A2, ADAMTS3, AHCY, SPIC, TAF12, ZNF606, NFYA, RPA1, MRPL39, CNDP2, ICE2, GAL3ST4, ZNF600, NOL8, ORC4, RPL10, ZNF442, IRF5, GTF2E1, MED20, PFAS, CDC25A, EIF2B5, FOXD4L4, MRPS6,
EIF2S1, ZBTB21, RPL35A, BRD7, PELP1, UGT1A10, ZNF235, ZNF397, AGXT2, RNF111, SRPRB, RPL39, TFAP2C, NCOA3, PRPSAP1, ZNF763, CC2D1A, ZNF660, DSEL, ZNF596, OVOL3, ZNF229, HSPA8, MTHFD2, PNRC2,
NEU3, BATF, CERS4, KDM8, PANK4, MLLT10, MBD1, GTF2A2, HOXD9, RSAD1, RORA, ACACB, ZNF701, POU6F1, DDI2, LPCAT2, PHOX2A, KIN, PTGIS, ZNF492, OTC, ALKBH4, POLD4, NCOA7, RPS12,
AQP1, ZSCAN31, TCEANC2, ELOF1, SOX18, SLC25A15, ZNF775, ZNF479, KHDRBS2, ACSF3, ETV3, PA2G4, INO80B, PURB, KLF9, YLPM1, DPYD, ZNF226, EID2, ST3GAL1, POLR3A, MOGAT3, ZNF69, FOXM1, CCNL1,
ZNF784, DKC1, MRPS35, ZNF891, EIF5, GSX1, INPP5J, ZNF568, NFE2, GSTM4, PRKD1, IREB2, L3MBTL2, RCOR3, NPPB, SEC11A, CTPS1, SLC25A12, NR2F6, GAD1, PLSCR1, ADIRF, PAX2, CNBP, MAT2B,
CSAD, CSRNP2, GUCY2C, PRDM12, ANGPT1, CHPF, ASCL1, SERPINH1, ELOA3BP, B4GALT5, RPL34, SP8, PIK3CB, ZNF98, KLF13, IRF2, FADS2, TEFM, DCANP1, PLA2G2F, MTHFD2L, SF1, HLF, ZNF680, HEYL,
HAND2, PNPLA2, ST8SIA3, ALDH4A1, ADCY2, DUX1, SPOCD1, ZNF154, ENO1, MAML3, ZNF227, GYS2, DR1, ZNF19, EIF2B2, SMAD4, FDXR, OVOL2, CHSY1, PER2, ELOVL4, ZNF169, ZNF264, FAM120B, NR2E1,
IP6K3, ZNF274, SAP30BP, FEV, WARS1, FOXD3, WAC, NPM3, ELOVL2, ACOT8, GGPS1, NR4A3, RPS8, OTP, ZNF441, ENY2, ID2, NUP160, MRPL36, POLR2F, GPI, ZNF45, GPC5, CHD4, SUB1,
RB1CC1, ZBTB17, GTF3A, KARS1, NR2C1, ZNF621, SHOX, MRPL35, ADCY5, HEY2, NDUFAB1, CH25H, RFC2, SNAPC4, TFPT, NMI, ALDOA, ZBTB3, NUDT21, TCEAL5, TREX1, MRPL46, JUN, MECR, ZNF571,
RARB, ZNF703, DPF2, NPR2, RPRD1B, PLTP, PXYLP1, GLI3, ZNF649, PIK3R3, CHPT1, SMAD1, AGPAT4, PPARA, ZNF12, TYR, RPS21, RPAP2, CSNK2A2, MXD3, ZNF865, KYNU, GLUL, STAT2, YAF2,
JADE1, CIART, ZNF669, PRPS1L1, ZNF500, SEC61G, POU3F4, CAVIN4, ZNF446, CTNND1, RSF1, XAB2, MLLT1, ZMYM2, SIRT1, SNX3, TBL1Y, PROX1, TCF20, GRHL2, PDSS1, NELFA, COQ9, G6PC3, GCN1,
ZNF197, CYP3A4, UGT3A1, TRIP4, ARG2, MED6, TCFL5, TYMP, SUPT6H, MRPS9, ACTL6B, ALOX5, HSPG2, ZNF431, MRPS11, SAP130, ARID4A, ATRX, LZTS1, CTSA, SCP2, MRPS2, ZBTB7B, PDPK1, DPRX,
L3MBTL3, ZNF875, EIF3C, LHX5, NFKB2, INO80D, NDST4, CXXC1, EFL1, PPP1R10, DUT, HACD4, KDM4A, LOXL2, EMSY, ZNF618, SAP25, ZNF516, PCF11, ZNF35, AK5, BHLHE40, ZNF8, TFAP2A, ZNF503,
NHLRC1, ZNF721, MXI1, MTHFR, NKX6-1, PIGV, NEXMIF, PYURF, FABP5, GATC, SLC11A1, PRPS1, ZNF114, HOXD12, SALL1, CREB5, TFB2M, RBP4, PTEN, ASXL2, ZKSCAN1, PIK3C2A, GLIS2, ARID3B, YEATS4,
FOXL2, ZSCAN4, UGT1A5, TERT, CRH, MPI, TSPO, RBL2, MRPL32, KHSRP, NPAS4, ZSCAN29, ATP7A, TENM1, BARX2, XRCC5, INPP5D, ZNF805, ZNF91, SARS2, ZKSCAN8, BPNT2, BAZ1A, MRPS21, POLR3C,
SERINC5, RPL26, IRX5, MCM3, CINP, CBR4, HSD3B7, TAF10, NFXL1, HS3ST1, ZNF850, ZNF507, RRM2, MRPL15, BRMS1L, ZNF74, TLE5, ZNF28, PCBD2, RHOXF1, ZNF585A, NFIB, MED1, RASL11A, RPAIN,
ZNF683, TRPS1, PHF21A, ZEB1, NEUROD6, FBP1, ABCB11, TCF25, SUPT5H, PABPC4, RPS7, EXTL3, ZFP37, IDI1, CAMTA2, MRPL2, GPD2, COQ6, ADSS1, USP22, KLF15, ARID1A, SPHAR, CDKN2D, GART,
B3GNT2, SSX7, LHB, ELF3, POLE3, ZNF394, KDSR, MED9, PAH, ZNF335, RPL8, ZNF529, UPP2, EAF2, FOXD4L6, SMS, COMMD6, ZNF296, MYBL1, GSPT2, SDC1, PGAP2, RBPJ, ZBTB34, SMAD6,
TEAD2, ALG6, SLTM, ZNF782, SMAD3, PRKACG, DVL2, ZNF430, ZSCAN9, ZNF563, NUP205, ATP5F1E, NME4, NUP37, XRCC6, LIPC, NRIP1, AK9, ZNF765, PABPN1, CHURC1, CREB3L4, KDM1B, ZNF132, HMGA2,
COASY, CNOT11, MCM9, FOXQ1, RAD17, SMARCC1, BIRC2, ATP1B4, VCAN, MMS19, COPS5, CHST1, HELB, ZNF488, VEZF1, ELP1, BCL3, SIN3B, NSDHL, RPS14, TENT4B, ZNF549, AKR1A1, ST6GAL2, CHKA,
HSD11B1, GTF2IRD2B, MAPK12, MED4, KANK1, BCAT2, PRPSAP2, COL5A1, ZNF837, EIF5A, COQ8A, HDAC8, DPF3, MAML1, ZBTB37, TSHZ2, EGFR, GMPPB, ELOC, GLCE, UGT2B7, KLF1, DUXA, MED22, GADD45GIP1,
GTF2B, CCNC, ZNF410, PINX1, FAXDC2, ADRM1, FGFR1, SEH1L, HIPK2, FOSL2, ZNF414, MORF4L1, POLI, ZNF548, RPL14, KGD4, LMO4, ID4, ZBED6, MRGBP, SLC25A11, THOC1, GSTA4, RPS20, ASF1B,
ZNF536, IWS1, FOXE3, ZNF607, CBX7, RPS28, PERM1, PRR13, PHRF1, LEF1, LCLAT1, HCFC1, UCKL1, PLA2G4A, SPZ1, LIN52, BRD3, MRPL44, CDK8, TCEA3, SEC61B, LIG4, APRT, TLE2, ZNF610,
ETS1, RBM39, UGT2B4, POLR1D, EED, ZNF543, ALX3, ZNF322, ZNF136, RCBTB1, PCNA, HAAO, GYG2, GLS2, COMMD2, ZNF823, MTMR14, STOML2, ZNF575, GPAT2, RBBP4, ZSCAN1, HOXA1, CSRNP3, ACE2,
ZBTB46, EZH1, PADI6, INPP5K, MAPDA, ASCC3, GINS3, MTR, ZNF436, MRPS18C, ELOB, PTCD3, CNOT7, ARGLU1, LBH, DYNLL1, EIF2AK2, SSX5, LHX6, CDYL, CBFA2T3, MRPS30, B4GALNT1, XBP1, TSC22D1,
PGK1, HOXA4, RIOX1, MYT1L, TGS1, NOXRED1, PLAGL1, THRB, NEU1, ZNF713, LIMD1, FTSJ1, PAF1, SMARCA2, ADCY1, MGA, HMX1, POLR3G, NCOA6, ADK, RBM15B, INO80C, ID3, COMMD8, ZHX3,
BTG2, TWIST2, DNTTIP1, TFEC, ADSS2, DCAF1, G6PC2, ZNF319, MAD2L2, ZNF699, TAF6L, ZNF711, RBBP5, MPDU1, APEX1, RAMP2, ZNF729, KDM3A, ADCY3, WWC1, ZNF467, ALDH1A3, SLC6A3, ELOVL3, MLF1,
DMRTA1, MOCS2, DMRT2, MMP7, GSTM5, PAX4, GATAD2B, GMPR, RPAP1, TNFAIP1, ATP5PD, TRIP13, CPSF1, HDAC3, TM7SF2, MCIDAS, HMGA1, HSF2BP, ZBTB8A, HSD3B1, UCK2, RPL38, VGLL1, PRG3, GSTM2,
KDM1A, HACD2, PCYT1A, MED13, MTIF3, CANT1, CERS5, ALOX5AP, SOX9, ZFPM1, TBPL2, ZNF234, PBX3, IFT57, SRP72, POLR2H, INHA, NANOG, NKX2-3, HARS2, CNOT1, DHX36, ATP5IF1, SMARCB1, CHD2,
LPL, ZNF665, CDC40, CD81, ZNF732, AKT1, MTM1, MBOAT7, THNSL1, NUP98, RPLP2, SAFB2, ZNF514, ALG10, BHLHA15, RPS4X, CDS1, RPS18, SS18L1, P2RX7, ATP6V0A1, KLF10, RPL5, SRD5A1, PLA2G3,
DIO2, ZBTB26, EIF4EBP2, NPC1L1, VAC14, DPM3, PAPOLA, ZNF593, ZNF682, B3GALT2, RFX4, TFAP2D, ZNF275, POLD3, PTS, CSPG4, SP4, OLIG2, IDI2, MYSM1, FAR1, ZFAT, PCSK5, ZNF567, COMMD1,
AKNA, HIC1, ZNF347, NKX2-1, SNRPE, ZNF302, ZFX, PARP1, GLUD2, ACSL1, RPL13, PHF5A, ZNF195, PNKD, IRX3, HNRNPUL1, CLN8, FADS1, SREBF1, SPTSSA, NIFK, TOPORS, FSTL3, AGL, CYP19A1,
MDH2, LRRFIP1, CUX1, HIRA, ZNF846, SLC2A4RG, CHAF1A, NFATC2, SLC25A2, ZNF544, ZNF526, CYTL1, ARID4B, GABPB2, PLPP2, ACSL4, ERG28, ISYNA1, SATB2, PNPO, MNDA, FOXK2, SUPT4H1, ATP6V0A2, AFF4,
ZNF236, PTDSS1, NUP188, B4GALT6, HNF4A, ELOVL1, EBF3, NKX3-2, VGLL3, B3GNT1, RPS11, LALBA, ABHD5, ASCC2, NHLH1, HAS3, PIGU, ZBTB11, FLNA, GGT6, LIN9, ZNF415, DDT, NPAS2, ZNF71,
SIN3A, RPL18, ST3GAL3, DIDO1, HIC2, ELF5, STARD3, ASPDH, CRX, APOE, RPA4, GAL3ST1, PTDSS2, IMPDH1, NR0B1, ATF6B, NOBOX, ZNF222, CHD8, PHF20, RBL1, SCX, SAMD4B, ESRRB, GMEB1,
ZNF527, MCRS1, PAXIP1, HES5, RPS27A, PRIMPOL, PTPMT1, GOT2, RMND1, MEF2C, ST6GALNAC5, NME9, NPAS1, BATF3, UGT2A3, HSF5, PML, IVNS1ABP, TCEAL7, HSF2, SOX10, MGST3, ZNF677, NUP62, COQ7,
ZKSCAN7, MED13L, VSX2, HLTF, A4GNT, RFX6, ZNF93, TK2, GTF3C2, KMT2A, SDC2, CYP7A1, ZNF667, PPP1R3C, PYCR2, LCORL, IRAK1BP1, NUP50, EIF4E, SNAI3, ALDH1A2, TBL1X, PIGA, RAE1, ZNF541,
GSX2, ALG8, ATP5F1C, ALDH9A1, ETS2, GSTP1, RFX3, MAP3K9, TADA2A, MC1R, HHEX, RNASEH2A, HADHB, CYP46A1, MED19, NAT14, E2F3, TET1, PREB, HADHA, FUT3, NR1H3, PCK2, B3GNT4, SPATA24,
FEZF1, ZNF22, GCH1, ZFP90, STRA8, CHST10, SAT1, BNC2, BRCA1, ZNF268, HSD17B8, TFAP2E, PRELP, JMJD1C, GPBP1, GMDS, SMYD2, ELK1, HMGCLL1, OXSM, CAND2, DNMT1, SKIL, PIGL, GLS,
RRBP1, CDK2, HMGCR, MRPS15, ATF1, TLE3, ARHGAP22, DARS1, ELOVL5, DCK, RPLP1, NCOR1, THRSP, PGAM2, SP110, CYB5R1, EDRF1, EIF3I, NOL11, CYP17A1, MRPS25, PRKCB, GRHL3, ZNF142, AASDHPPT,
RCOR2, TRIB3, CDK7, IRF9, NFE2L3, ZNF208, PLA2G5, KAT6B, DECR2, CCDC85B, MVD, C1D, CNOT6L, LRPPRC, EIF3E, NADK2, ATG7, ETV1, ACOX2, DHODH, GLUD1, ZNF676, SIX4, PRDM14, SKOR2,
ATAD2, ZBTB1, ZNF624, NR2E3, ZNF777, LITAF, ACTR5, B3GALT6, LARGE1, HDGF, PLB1, RUVBL1, EGR3, COQ2, ING5, BRPF1, TPK1, EDF1, LDB1, MECOM, EPO, ZNF90, ARID5A, ALX1, RNF10,
PTH, VOPP1, VGLL4, LBR, FARSB, ASXL3, LGSN, ZBTB2, CHST2, PRAME, ZNF534, SOX21, PCGF5, ST8SIA1, SMYD1, ISX, PTAFR, HDAC4, POLM, GNE, NOTCH2, ZBTB43, MAPK13, TRERF1, COMMD5,
FOXC2, SACM1L, PAWR, ZNF573, EBF1, CRY1, LSM10, INSM2, G6PD, TAF7, DHRS9, ZNF652, CBX4, ZNF587, MRPL23, ZNF385A, MYOG, ZFP30, AGO1, NUP42, HES7, HSD17B12, PRDM15, HTT, ZBTB14,
PAX7, ZNF638, NME6, PLA2G10, ZNF280B, GYG1, SEPSECS, ZNF256, SARNP, DHFR, ZXDC, CNOT6, GCLM, RNMT, PTGER3, ATXN7L3, BCO1, ALG2, ACHE, HAS1, AZIN1, RNF4, ZNF710, USP9X, RECQL,
SP2, ERCC3, ACER3, CYP2R1, PADI3, ZNF641, TEAD3, TYRP1, GMPPA, HELZ2, ASCL4, ZNF681, GUCY1A2, TEF, RBMX, ZNF547, FOXH1, CERS1, MED12, PLA2G4E, ZNF232, HSF4, ZNF582, HSF1, BACH2,
TRAM1, ZNF248, NFE2L1, ZNF786, MEAF6, STAR, MYRF, ABCC5, SRSF9, BRD2, ACER1, MITF, IRF1, ASNS, LUM, EIF2S3, PNMT, NFKB1, GTF2H5, SP6, SMARCC2, NR1D1, KDM5C, CRTC2, ZIM2,
UGT2B11, ATP5MG, PROX2, KMT5A, MRPL55, ACLY, TRAF7, UHRF1, DDX21, CCDC59, SLC25A39, HSD17B11, ABLIM3, PLD4, EIF4EBP1, BHLHE41, NFRKB, ST3GAL4, PPOX, PKN1, TCF7L1, A3GALT2, FOXF1, CREB3L3, QKI,
LBX1, QDPR, HOXA6, ASL, TFAP4, TAF4B, HMX2, POLE2, POLH, ZNF362, ZNF217, PRXL2B, GSTO1, EGR4, TFCP2L1, FEZF2, BATF2, ACOT7, UGT2B17, GNPAT, E2F4, FADS6, CHST5, SLC17A5, ZNF26,
DHPS, CYP27A1, HELT, ING2, PRKAG2, SOX17, PDGFRB, SGF29, FUBP3, XYLT1, HDAC7, ATM, INSIG2, MCAT, AKR1B1, MRPL27, DPPA4, MRPL16, PDF, CCNT1, ZNF317, ZNF655, ATF3, MCM6, FIG4,
SUV39H1, SLC27A1, DVL1, COMMD3, BCAN, ZNF800, COQ5, PGM5, POM121, PPP1R1B, ZNF484, NADSYN1, ASH1L, MED15, NFIC, PIP4K2B, STARD5, NRBF2, AMPD1, PER1, UGT2B10, PHB2, AIRE, CC2D1B, TERF2,
SDC4, NUP43, ZSCAN25, ATRIP, PLD2, RNPEPL1, ZIC3, NR5A2, MORF4L2, MRPL10, ZNF705A, PLAG1, ELP4, SCD, HOXD4, MRPL52, ARF3, GPBP1L1, KMT2E, ZNF318, CNOT12, INSM1, SPTSSB, GLI2, GPD1L,
IL16, MCM4, GATM, FOXP1, MRPS31, ZNF423, ATP5F1B, EIF4A1, FOXK1, KLF6, ZNF165, MCM5, IL10, MED11, PLA2G2A, SYNJ1, NAGS, ZNF445, NCOA4, MTF1, PRPF19, LPXN, FOXO3, TAF5, BARX1,
PIK3C2B, ZNF433, ZNF304, NR1D2, GMPS, PWP1, CYP8B1, ZNF134, BHMT, SBNO2, RXRG, RANBP2, EWSR1, ATP5MGL, GSTO2, MEOX2, DRGX, CBX6, PRPS2, NELFCD, LPCAT1, ZNF230, CTH, POLR1G, TAF1,
GTF2I, UBIAD1, HNRNPDL, BBOX1, B4GALT3, UST, AANAT, POU3F2, ALDOC, MYF5, GPC6, DTD1, OCRL, MTRR, CEBPA, POLR3B, TCP10L, PISD, ZNF316, ZNF750, ZFP69, ATF7IP, POLA1, BRMS1, EIF4A2,
PEMT, HS3ST2, P2RX1, MAPK3, RNGTT, UGT1A1, ZNF644, ATP5MC3, HSD17B2, PRDM8, CHST6, ATF2, SCML4, TMEM18, RO60, PMM2, IRF6, HOXA3, RERE, SMPD1, COX15, MAFB, GLB1, IKZF5, ZFP69B,
KAT8, MYOD1, SYK, INPP5E, RTRAF, ZFHX4, ZBTB32, SOX5, EGF, RFXANK, PCSK1, ZNF43, RUVBL2, BAZ1B, ZNF730, DHCR7, RORC, DCAKD, DBF4, SYNJ2, CALCOCO1, SNRPD3, MEF2D, FMOD, RPN2,
ST6GALNAC6, PRDM6, FAAP20, SSBP1, MCM3AP, ZFP62, ICE1, PIGO, ZBTB25, ZNF219, TPR, ATXN1L, ZNF84, MAFG, GPAT3, ZNF112, HINFP, GABPB1, ZNF611, YY1AP1, UGT2B28, MED21, SRD5A3, AGO2, PPCDC,
MRPS26, MED23, CBX3, KAT6A, NFATC1, PRIM2, ATP5PO, MTFMT, ZNF501, TBL1XR1, LSS, HMBS, NCOA5, SPTLC1, CCN2, B4GALT2, SPRTN, DDOST, STAT5A, MIER2, NR1H2, AEBP2, RPL12, ZHX1, FOSL1,
DHX38, ADI1, B3GNT3, ZNF48, UGT1A3, MIXL1, ZNF10, GYS1, POLD1, PCGF3, UGT1A7, GTF3C4, GUF1, FLII, KDM7A, FOXD1, CHMP1A, EYA2, ZNF689, PDXK, KDM4C, EEF2, RNASEH1, ARID1B, DMRT1,
GOT1, ZNF513, ARX, ZSCAN22, ZNF449, ETNK2, PCGF6, UROD, ZBTB8B, SLC2A4, ASH2L, HOXB1, NFKBIZ, LPIN1, CSNK1G2, SMARCD3, CDS2, TCEAL4, HR, ZNF616, TAF1D, MAF, ACSL3, ZNF577, CASZ1,
MYCBP, ZNF629, SOX1, PIK3R4, RPL18A, UGT8, THAP7, MRRF, URI1, ZNF626, ZNF793, FOXD4L1, ZNF233, GMPR2, RPS17, RFK, NRIP2, PI4KA, RRM2B, CHST9, SOHLH1, EYA3, RPL10A, ERBB4, UTP4,
SC5D, ZNF470, OAZ2, ZNF337, PSMC5, SERPINE1, PLPP3, CDKAL1, ZNF215, NT5E, HSD11B2, DPPA2, CYP11A1, SP7, CGAS, ZKSCAN3, GPT, CHTOP, UCHL5, RB1, WT1, COQ4, SLC44A5, SPDEF, SOX15,
ATP5ME, FOXD4L5, ANP32A, SSR2, NUP214, CCNH, SLC66A3, ST8SIA4, EIF4G1, PPCS, NUP133, ZNF772, ZNF862, PTGES, NPAS3, ZNF726, EZH2, DDX3X, ELOVL6, ZNF121, ZNF311, ZNF473, NUP58, SNF8, ALOX15,
ATG16L2, AGRN, ELF4, ZNF32, VSX1, TCEANC, HES6, ST6GALNAC4, SRSF5, KCTD1, SETD2, MRPS7, SPHK2, ZNF426, DDX17, VAPA, BDH2, PRKAA2, KDM2B, CHD9, ZNF592, ZNF440, PECR, CEBPE, ARGFX,
ORC6, ELP2, TRIP11, HDGFL2, GAL3ST3, GCDH, ZNF697, NEUROD2, RRM1, GCM1, TAF9B, SERTAD3, NANS, TLE1, CRTC3, TBX2, MAT2A, FOXL1, HSD3B2, ZNF518A, BDH1, PADI1, PLA2G2E, CENPF, ZNF773,
ZNF350, POU4F1, ADCY7, ATIC, PIGC, GTF2A1L, HMX3, MAGOH, SCARB1, FCER1A, TAAR1, CHD1, TFDP2, IBA57, SAP18, MIER3, PABPC1, OGN, GPCPD1, CYP27B1, MYPOP, HOXA7, ZNF625, TYW5, ARID3C,
ZNF184, ZIK1, TERF2IP, FOXJ2, RPL36, POLR2C, ADSL, HMG20B, DMRTB1, KMT2B, MRPS34, TAF5L, POU3F1, CDX4, ASCL2, MOGAT1, LYL1, EIF3K, FYRD1, ZNF451, ATXN3L, GCLC, ZSCAN5B, ZNF565, PRDM9,
CREM, ZNF239, ILF3, RFC4, RPL9, DGKE, PITX1, TGFB1I1, SNAPC1, PHKG2, MTAP, CRLS1, CTR9, FASN, SP3, ZMYND15, EBF4, ZBTB40, ASCL3, CHD5, PRKN, ADCY4, KLF11, TCF7L2, ELL2,
PGM2, CALCRL, MOCOS, PHF8, UGT1A9, LCOR, FLAD1, SRM, IL1B, MCMBP, DDX54, EXT2, MIER1, CITED1, BHLHA9, MEN1, AGTR2, ANG, PDHA1, RIPPLY3, PLOD1, SNRPG, CHAT, TTF2, GGTLC1,
APBB1, KCNIP3, ZNF564, ARNT, AFF3, IRF8, PHOSPHO1, CHAF1B, HOXB8, CYP39A1, MRPS24, MSL3, ETV4, EIF2B4, UGT1A4, CERS6, FITM1, HEXB, ZFP82, FOXB2, FOSB, MIF, PCLAF, HOXA2, PAXBP1,
UBA52, ZNF2, ZNF579, SMARCA5, ZNF483, EYA4, BHLHE22, ZNF687, HMGCS1, PIGH, SERINC1, ATOH1, MRPL28, ZNF395, POLG, CDK1, BBX, TNF, THAP11, SRSF1, GUCY2D, ZNF879, ZGPAT, KAT2A, NR2C2,
CHCHD10, ESR1, PADI2, CSTF2, MRPS5, HOXA11, TLX2, ZNF16, NELFE, NME5, RPL11, WASL, MAMSTR, TADA3, PTOV1, ZFP64, CHD6, ZNF280C, KLF8, ZNF224, SMARCA1, HS6ST2, ERBB2, NUP93, GSTA3,
SH3YL1, PCYT1B, ACACA, ZNF646, RNF14, GBA1, TBX6, ZNF770, NEUROG3, ZNF391, COPS2, ZNF354C, IMPA1, WWTR1, ZNF212, HAGH, ATOH7, KDM4D, VPS9D1, EPC2, MOV10, RPL37A, ZFHX2, RPL22, GTF3C6,
PIK3C2G, SDR42E1, NFS1, TH, CTPS2, HOPX, ODC1, CCDC88A, NR3C2, PYCR1, HIF3A, TIMELESS, PUF60, PKLR, TFEB, ZNF416, E4F1, ZNF511, ENOPH1, HOXB2, FEN1, ACSM1, SIX3, DOLPP1, QRSL1,
MED17, NUP85, NIPSNAP2, GATA4, ZNF630, DTX1, GTF2H1, PIAS2, MAK, ABCF1, PNRC1, NOA1, NCBP2, ERCC2, ZNF202, SLC5A7, ADM, ENO2, ZNF41, GALNT5, CSPG5, MVK, NPR1, ZNF578, NCBP1,
RAX, IFI16, LIN54, CACNA1H, PPP5C, PHF2, RGN, SSR4, MYB, NME1, ELOA2, GATA5, SPIB, FIGLA, VAX1, PIP5K1A, ZNF718, TRIM37, PTPN14, ZNF382, SRSF2, ZNF790, PHKG1, PAPSS2, BTK,
ST6GALNAC2, TAF4, COX10, ZNF736, ZNF462, ATP5MF, UMPS, UPF3B, FOXJ1, ZNF205, FDFT1, PRDM1, IKBKG, ELP6, KLF17, TXNIP, ZNF605, NCOR2, HBP1, ZNF664, ZNF671, RPL26L1, ZNF639, PARP14, E2F6,
TRIP6, REV1, TBX1, CYP11B1, HIVEP3, ZNF135, PIK3CD, KAT2B, MNAT1, CEBPB, POU5F1B, TOX3, PMEL, CDC45, POU4F2, PMVK, NCAN, NMRK1, MED8, SRFBP1, ATG16L1, ZNF225, UNCX, RPL35, USP21
